Relations of Homo sapiens POMZP3 in curated interaction databases, through Pathway Commons

POMZP3 interacts with ADORA2A (IntAct/BioGRID) [PMID 28298427]; APP (BioGRID) [PMID 21832049]; ATXN3 (BioGRID) [PMID 33961781]; BARD1 (BioGRID) [PMID 22990118]; CUL4B (BioGRID) [PMID 28225217]; NMI (IntAct/BioGRID) [PMID 21516116, 25416956]; PRRC2A (BioGRID) [PMID 33961781].